Organism: Homo sapiens
Source: Enrichr library ARCHS4 Tissues
Set type: genes most highly and specifically expressed in a cell line or tissue across uniformly processed public RNA-seq samples
Resource: http://amp.pharm.mssm.edu/archs4

Genes (2314):
A4GALT, A4GNT, AADACL4, AADAT, ABCA4, ABCC1, ABCC4, ABHD17C, ABHD4, ABHD5, ABI3BP, ABL1, ABLIM3, ACAN, ACBD3, ACKR4, ACO1, ACOX2, ACTA2, ACTBP6, ACTBP7, ACTBP9, ACTC1, ACTG1P15, ACTG2,
ACTL10, ACTN1, ACTN4, ACTN4P1, ACTRT3, ACVR1, ACVRL1, ADAM12, ADAM19, ADAM21, ADAM33, ADAM9, ADAMTS1, ADAMTS12, ADAMTS14, ADAMTS15, ADAMTS2, ADAMTS3, ADAMTS5, ADAMTS6, ADAMTS7, ADAMTSL1, ADAMTSL4, ADAMTSL5, ADCY3,
ADCY6, ADCY9, ADGRA2, ADGRB2, ADGRD1, ADGRG6, ADGRL2, ADGRL4, ADH5P3, ADIRF, ADM, ADM2, ADORA2B, ADRA1B, ADRA1D, ADRA2C, AEBP1, AEN, AFAP1, AFAP1L1, AGRN, AGTR1, AHNAK, AHNAK2, AHRR,
AIFM2, AJUBA, AK3P5, AK5, AKAP12, AKR1B1, AKR1C1, AKR1C2, AKR1E2, AKT1S1, ALCAM, ALDH1A3, ALDH1L2, ALG1L6P, ALG1L9P, ALPK2, ALX3, ALX4, AMIGO2, AMMECR1, AMOTL1, AMOTL2, ANG, ANGPT1, ANGPTL2,
ANKRD13A, ANKRD2, ANKRD29, ANKRD33B, ANKRD34A, ANKRD35, ANKRD50, ANKRD52, ANKRD53, ANKRD61, ANKS6, ANLN, ANO10, ANO3, ANO4, ANO6, ANPEP, ANTXR1, ANTXR2, ANXA1, ANXA2, ANXA2P1, ANXA2P2, ANXA2P3, ANXA5,
ANXA6, ANXA8L1, AOX1, AP1S1, APBA1, APCDD1, APCDD1L, APOBEC3B, APP, ARHGAP10, ARHGAP11A, ARHGAP18, ARHGAP20, ARHGAP23, ARHGAP23P1, ARHGAP24, ARHGAP29, ARHGAP31, ARHGAP39, ARHGAP6, ARHGEF10, ARHGEF17, ARHGEF25, ARHGEF28, ARHGEF40,
ARID5B, ARL2-SNX15, ARL4D, ARMC9, ARMCX1, ARMCX2, ARMCX6, ARNT2, ARSB, ARSI, ARSJ, ASAP1, ASAP2, ASAP3, ASB5, ASCC3, ASIC1, ASPH, ASPHD1, ASPM, ASPN, ASS1, ATAD3A, ATE1OSP, ATG101,
ATL3, ATOH8, ATP10A, ATP10D, ATP11C, ATP13A3, ATP2B4, ATP5MC1P4, ATP5PBP5, ATP6V0CP3, ATP6V1B1, ATP6V1G3, ATP8B1, ATP8B2, AURKA, AVEN, AVPI1, AXL, B3GALT6, B3GLCT, B3GNT9, B4GALNT1, B4GALT2, B9D1, BACE1,
BACE2, BAG2, BAG3, BBC3, BBOF1, BBS12, BBS7, BCAR1, BCAR3, BCL2L2, BCL2L2-PABPN1, BCL9L, BDKRB1, BDKRB2, BDNF, BEND3P3, BEND6, BEND7, BFSP1, BGN, BHMT2, BICC1, BIVM-ERCC5, BLID, BLZF2P,
BMERB1, BMP1, BMP4, BMPER, BMPR1AP1, BMS1P10, BMS1P15, BMS1P3, BNC1, BNC2, BNIP3P5, BOC, BOK, BTBD6, BTN2A3P, BUB1B, C1GALT1C1L, C1QTNF1, C1QTNF2, C1QTNF5, C1QTNF9B, C1R, C1RL, C1S, C2CD2,
CA12, CABLES1, CACNA1C, CACNA2D1, CALD1, CALHM2, CALML6, CALU, CAMK2D, CAMK2N1, CAMSAP2, CANT1, CAP2, CAPN2, CAPN5, CARM1, CASKIN2, CATSPERH, CATSPERT, CAV1, CAV2, CAVIN1, CAVIN3, CBARP, CBLN3,
CBR1, CBR3, CBS, CBX8, CCBE1, CCDC102A, CCDC116, CCDC140, CCDC188, CCDC54, CCDC71, CCDC71L, CCDC74A, CCDC74B, CCDC8, CCDC80, CCDC85A, CCDC85B, CCDC87, CCDC89, CCDC92, CCIN, CCL2, CCL26, CCL27,
CCN1, CCN2, CCN3, CCN4, CCNA2, CCND1, CD109, CD151, CD163L1, CD248, CD276, CD44, CD59, CD81, CD99L2, CDC14B, CDC20, CDC20P1, CDC25B, CDC25C, CDC42BPA, CDC42BPB, CDC42EP1, CDC42EP2, CDC42EP3,
CDC42EP4, CDC42EP5, CDC6, CDCA2, CDCA8, CDH11, CDH13, CDH2, CDH24, CDH4, CDK15, CDK2AP1, CDKN1A, CDKN2A, CDKN2B, CDKN2C, CDKN3, CDR1, CDR2, CDR2L, CEACAMP10, CEBPB, CEBPD, CEMIP, CEND1,
CENPA, CENPB, CENPE, CENPI, CENPO, CENPS, CEP170B, CEP170P1, CEP295NL, CEP55, CERCAM, CFAP184, CFAP58, CFH, CFL2, CGB3, CGB5, CGB7, CH25H, CHAC1, CHN1, CHPF, CHPF2, CHRM2, CHST14,
CHST3, CHSY3, CILP2, CIT, CITED2, CKAP2L, CKAP4, CLCA2, CLCF1, CLDN11, CLDN24, CLEC11A, CLEC2A, CLEC3B, CLIC3, CLIC4, CLIC4P3, CLIP2, CLIP3, CLIP4, CLMP, CLTB, CLTCL1, CMKLR2, CMTM1,
CNN1, CNN2P4, CNN3, CNOT12, CNOT6LP1, CNRIP1, CNTF, CNTN3, CNTNAP1, COL10A1, COL11A1, COL12A1, COL13A1, COL14A1, COL15A1, COL16A1, COL18A1, COL1A1, COL1A2, COL3A1, COL4A1, COL4A2, COL5A1, COL5A2, COL5A3,
COL6A1, COL6A2, COL6A3, COL7A1, COL8A1, COL8A2, COLEC10, COLEC12, COMP, COPG1, COPRS, COPZ2, CORO1C, CORO2B, CORO6, COX7A1, CPA4, CPED1, CPLANE2, CPNE7, CPS1, CPXM2, CPZ, CRABP2, CRAT,
CREB3, CREB3L1, CREB3L2, CRIM1, CRISPLD2, CRLF1, CRTAP, CRYAB, CRYBG3, CSDC2, CSF1, CSMD2, CSNK1A1P1, CSPG4, CSPG4P10, CSPG4P11, CSPG4P13, CSPG4P5, CSRP1, CST6, CT62, CTBP2P8, CTF1, CTHRC1, CTIF,
CTNNA1P1, CTNNAL1, CTSB, CTSK, CTSL, CTTN, CTTNBP2NL, CTXN1, CUEDC1, CUL4B, CUL7, CXCL12, CXCL6, CYB5R2, CYBRD1, CYGB, CYP19A1, CYP1B1, CYP2F2P, CYP2U1, CYS1, CYSRT1, CYTH3, DAAM2, DAB2,
DAB2IP, DACT1, DAG1, DAP, DAPK3, DBIL5P, DBN1, DCBLD1, DCBLD2, DCHS1, DCLK2, DCN, DDAH1, DDI2, DDIT4L, DDR2, DEFB109D, DENND10P1, DENND2B, DEPDC1, DEPDC7, DGKI, DHCR24, DHX8, DIAPH3,
DIO2, DIP2C, DIPK1A, DIRAS1, DIRC1, DKK1, DKK2, DKK3, DLG5, DLGAP4, DLGAP5, DLX1, DLX2, DMPK, DNAAF19, DNAH5, DNAI3, DNAJB4, DNAJC13, DNASE1L1, DNM1P47, DNM1P51, DNMBP, DOCK1, DOK4,
DOK5, DOLK, DPCD, DPF3, DPP4, DPT, DPY19L1, DPY19L1P2, DPYSL3, DRAM1, DRP2, DSE, DSEL, DST, DUSP14, DUSP5P1, DUSP7, DUX4L26, DYNC1I2P1, DYNC2H1, DYRK3, DZIP1, DZIP1L, E2F7, EBF3,
ECE1, ECM1, ECM2, EDA2R, EDN1, EDNRA, EEA1, EEF1A1P33, EFEMP1, EFEMP2, EFS, EGFR, EHBP1, EHD2, EHD3, EID3, EIF3EP1, EIF4BP7, EIF5A2, ELF4, ELFN1, ELFN2, ELK3, ELL2, ELN,
ELOVL1, ELOVL4, EME1, EMILIN1, EMILIN3, EML1, EMP1, EMP3, EN1, ENG, ENO1P4, ENPP1, ENPP2, ENPP7P12, ENPP7P4, ENTPD7, EOGT, EPAS1, EPB41L1, EPB41L2, EPG5, EPHA2, EPHB3, EPHB4, EPS8,
EPS8L2, ERCC6L, ERFE, ERRFI1, ERVFRD-3, ESM1, ESPNL, ETHE1, ETNK2, ETV2, ETV4, ETV5, EVA1A, EVA1B, EVC, EVC2, EVI5L, EXO1, EXOC6B, EXT1, EXT2, EXTL1, F10, F2R, F2RL2,
FAM114A1, FAM131C, FAM133CP, FAM162B, FAM167A, FAM167B, FAM171A1, FAM171A2, FAM180A, FAM187A, FAM204CP, FAM20C, FAM3C2P, FAM43A, FAM50A, FAM53A, FAM86B2, FAM86C1P, FAM86DP, FAM86EP, FAM86FP, FAM86GP, FAM86HP, FAM86JP, FAM86KP,
FAP, FARP1, FAS, FAT1, FAT4, FBLIM1, FBLN1, FBLN2, FBLN5, FBLN7, FBN1, FBN2, FBXL7, FBXO17, FBXW10B, FBXW11P1, FBXW8, FCRLB, FDXR, FER1L6, FERMT1, FERMT2, FGD1, FGF1, FGF14,
FGF2, FGF5, FGF7, FGFR1, FGFRL1, FHL1, FHL2, FHL3, FHOD3, FIBCD1, FIBIN, FILIP1L, FJX1, FKBP10, FKBP14, FKBP7, FKBP9, FKBP9P1, FKBPL, FKTN, FLG, FLNA, FLNC, FMN1, FMN2,
FMOD, FN1, FNDC1, FNDC10, FNDC3B, FNDC4, FOSL1, FOSL2, FOXC1, FOXC2, FOXD1, FOXE1, FOXE3, FOXF1, FOXF2, FOXL1, FOXL2, FOXM1, FOXO3B, FOXQ1, FRAS1, FRMD6, FRMPD4, FSCN1, FSCN2,
FSIP1, FST, FSTL1, FSTL3, FTH1P7, FUCA2, FYCO1, FZD1, FZD2, FZD4, FZD6, FZD7, FZD8, FZD9, G6PD, GABRE, GADD45A, GALNT10, GALNT15, GALNT2, GALNT5, GAPDHP2, GAPDHP38, GAPDHP40, GAPDHP46,
GAPDHP63, GAPDHP67, GARIN1A, GARS1, GAS1, GAS2L1, GAS6, GATA2, GATA6, GBA1, GBE1, GBF1, GBP1, GBP3, GDF15, GDF5, GDF6, GDNF, GEM, GFPT2, GFRA1, GGH, GGN, GGTLC4P, GIP,
GIPC1, GJA1, GJA1P1, GJA3, GJC2, GJD3, GLI2, GLI3, GLIPR1, GLIS1, GLIS2, GLIS3, GLRB, GLRX2, GLT8D2, GLYATL2, GNA11, GNB3, GNG11, GNG12, GNRH1, GOLGA5, GOLGA8VP, GPC1, GPC6,
GPER1, GPNMB, GPR135, GPR153, GPR156, GPR161, GPR176, GPR180, GPR3, GPR39, GPR78, GPRC5A, GPSM1, GPX1P1, GPX8, GRAMD2B, GREM1, GREM2, GRIA3, GRIK2, GRIN2D, GRK5, GRPR, GSDME, GSTM5,
GSTT2, GSTT2B, GULP1, GXYLT2, GYPE, GYS1, H1-9P, H2BC11, H2BC12L, H2BC18, H2BP1, H2BP2, H3-7, H3C14, H3C15, H3P4, HABP4, HACD1, HAND2, HAPLN1, HAS2, HASPIN, HCFC2, HCN2, HDLBP,
HEG1, HEPH, HEPHL1, HES7, HGF, HHIPL1, HHIPL2, HIBADH, HIC1, HIGD1AP11, HIPK4, HJURP, HMCN1, HMGA1P1, HMGA2, HMGN1P18, HMGN1P3, HMMR, HMOX1, HMSD, HOMER3, HOXA1, HOXA10, HOXA11, HOXA13,
HOXA4, HOXA7, HOXA9, HOXB5, HOXB6, HOXB7, HOXC10, HOXC11, HOXC12, HOXC13, HOXC4, HOXC5, HOXC6, HOXC8, HOXC9, HOXD10, HOXD11, HOXD13, HOXD3, HOXD4, HOXD8, HOXD9, HR, HRAS, HRCT1,
HRNR, HS3ST3A1, HS6ST1P1, HSD3B7, HSF2BP, HSPA12A, HSPA2, HSPA8P4, HSPB2, HSPB3, HSPB6, HSPB7, HSPB8, HSPD1P11, HSPG2, HTATSF1P2, HTR1B, HTR7P1, HTRA1, HTRA3, HYCC1, ICAM5, ICMT, ID1, ID3,
IER3, IER5L, IFIT5, IFITM3, IFITM9P, IFNA1, IFNE, IFNWP19, IFNWP2, IFT70A, IGDCC4, IGF2, IGF2BP2, IGF2BP3, IGFBP3, IGFBP4, IGFBP5, IGFBP6, IGFBP7, IKBIP, IL11, IL11RA, IL12A, IL13RA1, IL13RA2,
IL17RC, IL1R1, IL20RB, IL6, IL6ST, IL6STP1, ILK, INCENP, INF2, INHA, INHBA, INHBB, INHBE, INMT-MINDY4, INPP1, INPP4B, INPP5A, INPPL1, INSYN2A, INSYN2B, IPO7P2, IPO8P1, IQCH, IQCJ-SCHIP1, IQGAP3,
IQSEC2, IRAG1, IRS1, IRX1, IRX2, IRX3, IRX5, ISL2, ISLR, ITGA1, ITGA11, ITGA2, ITGA3, ITGA5, ITGA8, ITGAV, ITGB1, ITGB1P1, ITGB3, ITGB5, ITGBL1, ITPR3, ITPRIP, ITPRIPL2, JAM3,
JAZF1, JCAD, JDP2, JOSD2, JPH2, JRKL, KANK2, KARS1P2, KATNAL1, KAZALD1, KBTBD11-OT1, KCNG1, KCNH1, KCNIP3, KCNJ8, KCNK15, KCNK2, KCNMA1, KCNQ5, KCNS2, KCNS3, KCNU1, KCTD10, KCTD11, KCTD16,
KCTD17, KCTD4, KCTD9, KDELR2, KDELR3, KDM4D, KHSRPP1, KIAA1549L, KIAA1614, KIAA1755, KIF13A, KIF18A, KIF1C, KIF20A, KIF23, KIF24, KIF26B, KIF2C, KIF4A, KIF7, KIFC1, KIFC3, KIRREL1, KIRREL3, KISS1,
KITLG, KLF14, KLF17P2, KLF4, KLHL11, KLHL17, KLHL29, KPRP, KRABD1, KRT10-AS1, KRT17, KRT19, KRT32, KRT33B, KRT34, KRT38, KRT7, KRT80, KRT81, KRT86, KRT87P, KRT8P14, KRT8P18, KRT8P3, KRT8P47,
KRTAP1-1, KRTAP1-5, KRTAP2-3, KRTAP4-12, L1CAM, LAMA2, LAMA3, LAMA4, LAMB1, LAMB2, LAMC1, LARP6, LATS2, LAYN, LBH, LCA5, LCAT, LCE2A, LDB2, LDHAP3, LDHAP7, LDLRAD2, LDOC1, LGALS1, LGALS3,
LGR4, LHB, LHFPL6, LHX9, LIF, LIFR, LIMA1, LIMS2, LIMS4, LINC00933, LLGL1, LMCD1, LMF2, LMNA, LMNB2, LMO7, LMO7DN, LMOD1, LNP1, LOC102724560, LOX, LOXL1, LOXL2, LOXL3, LOXL4,
LPAR1, LRCH2, LRFN3, LRFN4, LRIG3, LRP1, LRP10, LRP11, LRP3, LRP6, LRRC15, LRRC17, LRRC32, LRRC42, LRRC59, LRRC66, LRRC73, LRRC8E, LRRN4CL, LSS, LTBP1, LTBP2, LUM, LURAP1L, LY6K,
LY96, LYNX1, LYPD6, LYPD6B, LZTS2, MAB21L1, MACIR, MAGED1, MAGED4, MAGED4B, MAMDC2, MAML2, MAMLD1, MAMSTR, MAP1A, MAP1B, MAP3K6, MAP4, MAPK12, MAPK7, MARCHF10, MARCHF4, MARK2P9, MARVELD1, MASP1,
MAST2, MATN2, MATN3, MB21D2, MBL1P, MBLAC1, MBTPS2, MC1R, MC4R, MDGA1, ME1, MEAK7, MEDAG, MEGF6, MEIS2, MEIS3, MEIS3P1, MEIS3P2, MELK, MEMO1P1, MET, METRN, METRNL, METTL15P1, METTL27,
MEX3D, MFAP2, MFAP4, MFAP5, MFGE8, MFRP, MGARP, MGAT4B, MGLL, MICAL2, MICALL1, MICALL2, MICB, MICOS10-NBL1, MICU3, MID1, MID2, MINAR1, MITF, MKI67, MKX, MLF2, MLPH, MME, MMP1,
MMP10, MMP11, MMP14, MMP16, MMP17, MMP19, MMP2, MMP27, MMP3, MOCOS, MOCS1, MOSPD1, MOV10L1, MOXD1, MPP3, MPRIPP1, MPZL1, MRAS, MRC2, MRGPRF, MSANTD3, MSC, MSL3B, MSNP1, MSRB3,
MSX1, MSX2, MT1E, MT1L, MT2A, MTATP6P16, MTCL1, MTCL3, MTCO2P16, MTHFD1L, MTMR11, MTMR9LP, MTSS2, MTX1LP, MUSK, MXRA5, MXRA5Y, MXRA7, MXRA8, MYBL1, MYEOV, MYH9, MYL12BP1, MYL9, MYLK,
MYLKP1, MYO1B, MYO1C, MYO1D, MYO1E, MYOCD, MYOF, MYPN, NAB2, NACAD, NACC1, NACC2, NAGLU, NAGS, NANP, NAT1, NAT14, NAV1, NAV2, NAV3, NBL1, NBPF17P, NBPF2P, NBPF3, NCAPG,
NCEH1, NCKAP1, NCKAP5, NCS1, NDFIP2, NDN, NDNF, NDST1, NECTIN2, NECTIN3, NEIL3, NEK10, NEK11, NEK6, NEK7, NES, NEXN, NFASC, NFATC4, NFIC, NFIX, NGF, NHERF2, NHLRC1, NHS,
NIBAN2, NID1, NID2, NIPAL2, NKAPL, NLGN1, NLGN2, NLGN4Y, NLRP10, NNMT, NOC2LP1, NOMO1, NOMO2, NOTCH2, NOTCH3, NPAS1, NPAS2, NPAS4, NPM1P13, NPM1P9, NPR2, NPTX1, NPY4R, NQO1, NR2F1,
NR2F2, NR2F6, NRBP2, NRG1, NRP1, NRSN2, NSRP1P1, NT5C1B, NT5DC2, NT5E, NTF3, NTM, NTN3, NUAK1, NUDT18, NUMBL, NUS1P1, NXN, NXPH3, NXPH4, NYNRIN, OAF, OBSL1, OCRL, ODAD2,
OLFML1, OLFML2B, OLFML3, OPN1SW, OR10A3, OR10A6, OR10Y1P, OR1H1P, OR1J2, OR1J4, OR1Q1, OR2S1P, OR2S2, OR7E102P, OR7E12P, OSBPL3, OSBPL5, OSCP1, OSMR, OSR1, OSR2, OTUB2, OXCT2, OXCT2P1, OXTR,
P2RX6, P3H1, P3H2, P3H3, P3H4, P4HA1, P4HA2, P4HA3, PABPC1P4, PABPC4L, PABPC5, PACSIN3, PADI1, PAICSP1, PALLD, PALM2AKAP2, PAMR1, PANX1, PAPPA, PAPSS2, PARD3, PARD3B, PARP3, PARP4P2, PARVA,
PAX3, PBK, PCBP2P1, PCBP4, PCDH18, PCDHB10, PCDHB12, PCDHB18P, PCDHB2, PCDHB3, PCDHB6, PCDHB7, PCDHB8, PCDHGA11, PCDHGA12, PCDHGA2, PCDHGA3, PCDHGA4, PCDHGA5, PCDHGA7, PCDHGA9, PCDHGB1, PCDHGB2, PCDHGB3, PCDHGB4,
PCDHGB5, PCDHGB7, PCDHGB9P, PCDHGC3, PCDHGC4, PCDHGC5, PCGF2, PCOLCE, PCOLCE2, PDCD1LG2, PDE1C, PDE4A, PDE5A, PDE7B, PDGFC, PDGFD, PDGFRA, PDGFRB, PDGFRL, PDIA5, PDLIM1, PDLIM4, PDLIM7, PDZRN3, PEA15,
PEAR1, PEDS1-UBE2V1, PELO, PENK, PERM1, PERP, PFN1P6, PFN2, PFN4, PGAP4, PGF, PGM3, PGM5P4, PGRMC1, PHETA2, PHF13, PHGDH, PHLDA1, PHLDA2, PHLDA3, PHLDB2, PI4K2A, PIAS3, PID1, PIEZO1,
PIEZO2, PIGCP1, PIGK, PIH1D2, PIMREG, PIP5K1C, PITX1, PITX2, PKD2, PKDCC, PKDREJ, PKIG, PKMP1, PKMP2, PKMP5, PLA2G12AP1, PLA2R1, PLAC9, PLAT, PLAU, PLAUR, PLBD2, PLCB3, PLCB4, PLCD1,
PLCD3, PLEC, PLEK2, PLEKHA4, PLEKHG4, PLEKHN1, PLIN3, PLK2, PLOD1, PLOD2, PLOD3, PLP2, PLPP1, PLPP3, PLPP4, PLPP7, PLPPR2, PLPPR4, PLS3, PLSCR4, PLXNA1, PLXNB2, PLXNB3, PLXND1, PMM1,
PMP22, PNPLA3, POC1A, PODN, PODNL1, POFUT1, POFUT2, POGLUT2, POGLUT3, POLH, POLR3B, POM121L9P, POP1, POPDC1, POPDC3, POSTN, PPARD, PPARG, PPFIBP1, PPIC, PPM1AP1, PPP1R14B, PPP1R3C, PPP1R3G, PPP2R3A,
PRAF2, PRC1, PRDM6, PRDX3P4, PRICKLE2, PRKCA, PRKD1, PRKG1, PRNP, PROCR, PROS1, PRPH2, PRPS1P2, PRR16, PRRG1, PRRT1, PRRX1, PRRX2, PRSS12, PRSS23, PRSS3, PRSS35, PRTFDC1, PSAT1, PSCA,
PSD3, PSG1, PSG10P, PSG2, PSG3, PSG4, PSG5, PSG6, PSG7, PSG8, PSG9, PSORS1C1, PTCHD3P1, PTCHD4, PTGER1, PTGES, PTGFR, PTGIS, PTGS1, PTGS2, PTH1R, PTHLH, PTK7, PTMS, PTN,
PTPN13, PTPN14, PTPN21, PTPRG, PTPRK, PTPRM, PTPRQ, PTPRU, PTX3, PVR, PXDC1, PXDN, PXK, PYCR1, PYGO1, PYROXD2, QRFP, QSOX1, RAB11FIP5, RAB13, RAB23, RAB32, RAB34, RAB3B, RAB3IL1,
RAB40A, RAB7B, RACGAP1, RAD21L1, RAET1G, RAET1K, RAI1, RAI14, RALGPS2, RAP1BP1, RAPH1, RARG, RASA3, RASSF8, RBFOX2, RBM24, RBMS3, RBPMS, RCAN1, RCAN2, RCN1, RCN1P2, RCN3, RDH10, RECK,
REP15, REXO2, RFLNB, RFNG, RFTN1, RFX8, RGL1, RGMB, RGS20, RGS4, RHBDF1, RHOBTB1, RHOBTB3, RHOC, RHOD, RHOJ, RHOQ, RHOQP1, RIBC2, RIC1, RIN1, RIPOR1, RMDN2, RNASE4, RND3,
RNF112, RNF182, ROBO1, ROM1, ROR1, ROR2, RP9P, RPL23AP7, RPL23AP81, RPL23AP97, RPL29P19, RPL7AP28, RPS6KA2, RPS6KA4, RPSAP14, RPSAP41, RPSAP52, RPSAP70, RRAS, RRAS2, RRBP1, RRM2, RSPO3, RSPO4, RTL1,
RTL3, RTL8B, RTL9, RUNX1T1, RUSC2, RYK, S100A10, S100A11, S100A13, S100A16, S100A2, S100A3, S100A5, S100A6, S1PR3, SACK1D, SACK1G, SACS, SALL1, SAMD11, SAMD14, SAMD4A, SASH1, SATB2, SBSN,
SCARA3, SCARF2, SCFD2, SCML1, SCN5A, SCN8A, SCN9A, SCRN1, SCUBE3, SDC1, SDC2, SDC4, SDF4, SEC14L1P1, SEC14L2, SEC16B, SEC23A, SEC24A, SEC24D, SEC61A1, SECTM1, SELENOM, SEMA3A, SEMA3B, SEMA3C,
SEMA3D, SEMA3F, SEMA5A, SEMA7A, SEPTIN10, SEPTIN10P1, SEPTIN11, SEPTIN8, SERINC2, SERP2, SERPINB2, SERPINB7, SERPINB8, SERPINE1, SERPINE2, SERPINH1, SERPINH1P1, SERTAD4, SESN2, SETD7, SFRP1, SFXN3, SGCB, SGCD, SGCE,
SGCG, SGIP1, SGK1, SGMS2, SGSH, SH2D4A, SH2D5, SH3BP4, SH3BP5L, SH3D19, SH3PXD2A, SH3PXD2B, SH3RF1, SH3RF3, SHANK1, SHB, SHBG, SHC1, SHC3, SHCBP1, SHISA4, SHISAL1, SHMT2, SHOX2, SHROOM2P1,
SHROOM3, SIM1, SIX1, SIX2, SIX4, SIX5, SKA3, SKI, SLC10A3, SLC10A6, SLC12A4, SLC16A2, SLC16A3, SLC16A4, SLC17A9, SLC1A1, SLC1A5, SLC1A7, SLC22A4, SLC25A1, SLC25A24, SLC25A43, SLC25A52, SLC26A10P, SLC2A10,
SLC2A12, SLC2A4RG, SLC35A2, SLC35B2, SLC35B3, SLC35C1, SLC35E1P1, SLC38A12, SLC38A2, SLC38A4, SLC39A13, SLC39A14, SLC39A7, SLC41A1, SLC45A1, SLC4A11, SLC4A2, SLC4A3, SLC52A2, SLC61A1, SLC66A1LP, SLC6A9, SLC7A1, SLC7A11, SLC7A5,
SLC8A1, SLC9A1, SLC9A5, SLFN12, SLFN5, SLIT2, SLIT3, SMAD3, SMAD6, SMARCA1, SMIM10, SMIM3, SMIM43, SMPD1, SMPDL3A, SMTN, SMURF2, SNAI1, SNAI2, SNAPC2, SNED1, SNPH, SNTA1, SNTB2, SNX12,
SNX18, SNX18P7, SNX19P2, SNX19P3, SNX21, SNX24, SNX25P1, SNX33, SNX5P1, SNX7, SNX8, SNX9, SOCS3, SOCS5, SOCS6, SOD3, SORBS3, SP9, SPARC, SPATA18, SPATA20, SPATA31F1, SPATA9, SPDL1, SPEG,
SPESP1, SPHK1, SPMAP2L, SPOCD1, SPOCK1, SPON2, SPR, SPRED1, SPRED2, SPRED3, SPRY2, SPRY4, SPSB1, SRD5A2, SRGAP2D, SRM, SRPX, SRPX2, SRXN1, SSC5D, SSPN, SSR3, SSR4P1, SSTR1, ST6GALNAC4,
STAC, STARD13, STBD1, STC1, STC2, STEAP1, STEAP1B, STEAP3, STK32B, STON1, STS, STX2, STXBP6, SUCLG2, SUGCT, SUGT1P1, SULF1, SURF4, SUSD5, SVEP1, SWI5, SYDE1, SYNC, SYNJ2, SYNPO,
SYNPO2, SYPL2, TAF13, TAF7L, TAGLN, TANC1, TAS1R1, TAS2R1, TAX1BP3, TBC1D16, TBC1D19, TBC1D2, TBC1D2B, TBX15, TBX18, TBX2, TBX3, TBX4, TBX5, TCAF1P1, TCEA1P2, TCEA1P4, TCEA3, TCEAL3, TCEAL7,
TCEAL9, TCF19, TCF21, TCFL5, TCIM, TCP11, TCP11L1, TEAD1, TEAD2, TEAD3, TEAD4, TEK, TENM2, TENM3, TENT5B, TEX261, TEX29, TEX36, TFAP2A, TFAP2C, TFE3, TFPI2, TGFB1I1, TGFB2, TGFBI,
TGFBR2, TGFBR3, TGFBR3L, TGM2, THAP10, THAP8, THBS1, THBS2, THBS3, THSD1, THSD4, THY1, TICAM2, TICRR, TIGD2, TIGD6, TIMM8AP1, TIMP1, TIMP2, TIMP3, TIPARP, TJP1, TK1, TLCD1, TLCD3A,
TLN1, TLN2, TM4SF1, TM6SF2, TM9SF1, TMCO4, TMED10P2, TMED7-TICAM2, TMEFF1, TMEM115, TMEM117, TMEM119, TMEM121, TMEM132A, TMEM158, TMEM171, TMEM184B, TMEM185B, TMEM190, TMEM198, TMEM200A, TMEM200B, TMEM204, TMEM214, TMEM217,
TMEM237, TMEM240, TMEM255B, TMEM256-PLSCR3, TMEM26, TMEM263, TMEM35A, TMEM39A, TMEM43, TMEM47, TMEM54, TMEM87B, TMEM98, TMPRSS9, TMTC1, TMX2-CTNND1, TMX2P1, TNC, TNFAIP1, TNFAIP6, TNFRSF10B, TNFRSF10D, TNFRSF11B, TNFRSF12A, TNFRSF19,
TNFSF18, TNS1, TNS2, TNS3, TNXB, TOB2P1, TOR4A, TOX2, TP53I11, TP53I3, TPBG, TPI1P2, TPM1, TPM2, TPM4, TPST1, TPX2, TRAK2, TRAM1L1, TRAM2, TRERF1, TRHDE, TRIB3, TRIM16, TRIM32,
TRIM55, TRIM6, TRIM6-TRIM34, TRIO, TRIOBP, TRIP10, TRIP13, TRIP6, TRL-AAG2-3, TRPA1, TRPC1, TRPC3, TRPC4, TRPC6, TRPV4, TSHZ1, TSHZ3, TSLIG3A, TSPAN17, TSPAN4, TSPAN5, TSPAN9, TSSK5P, TSTD3P, TTLL11,
TTYH3, TUB, TUBB2A, TUBB2BP1, TUBB3, TUBB6, TUBBP1, TUBBP6, TUBG2, TULP3, TUSC1, TUSC3, TVP23C-CDRT4, TWF1, TWIST1, TWIST2, TWSG1, TXNDC5, TXNP6, TXNRD1, TXNRD3, UACA, UAP1, UAP1L1, UBASH3B,
UBE2D3P3, UBE2FP1, UBE2Q2P16, UBE2SP1, UBE2SP2, UBL4B, UBQLN4P1, UBTD1, UCHL1, UCN2, UFSP1, UGCG, UGDH, ULBP1, ULBP2, ULBP3, UNC5B, URGCP-MRPS24, USP35, USP40, USP53, UST, VAMP3, VAMP5, VANGL1,
VASN, VAT1, VAT1L, VAX2, VCL, VDR, VEGFC, VEPH1, VGLL3, VIM, VIT, VPS37D, VSTM4, VSTM5, WASF3, WBP1LP2, WDR25, WFS1, WIPI1, WLS, WNK4, WNT16, WNT2, WNT5A, WNT5B,
WNT9A, WTAPP1, WWC2, WWTR1, XG, XPOTP1, XXYLT1, XYLT1, YAP1, YAP1P1, YES1, YIPF5, YKT6, YWHABP2, YY2, ZBED6, ZBTB12, ZBTB38, ZBTB4, ZBTB47, ZC3HAV1L, ZCCHC24, ZDHHC1, ZDHHC5, ZDHHC8,
ZDHHC9, ZEB1, ZFHX4, ZFYVE9, ZHX3, ZIC4, ZMAT3, ZNF112, ZNF132, ZNF205, ZNF214, ZNF221, ZNF229, ZNF239, ZNF287, ZNF311, ZNF324B, ZNF354C, ZNF358, ZNF469, ZNF491, ZNF503, ZNF512B, ZNF521, ZNF560,
ZNF579, ZNF602P, ZNF618, ZNF629, ZNF668, ZNF697, ZNF703, ZNF833P, ZNF887P, ZNRF2P2, ZSCAN12P1, ZSCAN20, ZSCAN23, ZYX

Set: FIBROBLAST
